Organism: Mus musculus
Source: Enrichr library Azimuth 2023
Set type: marker genes of a cell type
Resource: https://azimuth.hubmapconsortium.org/

Genes (9):
Grik3 A830036E02Rik Sdk2 Iqgap2 Fras1 Dgkb AC129186.1 Scube1 Deptor

Gene list: Mouse Motor Cortex-cross-species cluster-Layer 5 Glutamatergic Neuron, Intratelencephalon-Projecting 2
